# protein geranylgeranyltransferase activity

Organism: Nakaseomyces glabratus CBS 138
Source: Gene Ontology annotations
Aspect: molecular function
Evidence codes: IEA electronic annotation

Catalysis of the covalent addition of a geranylgeranyl (20-carbon isoprenoid) group via thioether linkages to a cysteine residue at or near the C terminus of a protein.

Genes annotated directly (1):
- CAGL0E05126g: enables, IEA

Identifier: GO:0004661
Synonyms: protein-cysteine geranylgeranyltransferase activity
Parent terms: is a protein prenyltransferase activity
